# response to angiotensin

Organism: Homo sapiens
Source: Harmonizome dataset GO Biological Process Annotations 2025
Set type: biological process
Association: gene-biological process associations from curated gene annotations
Measurement: association by literature curation

Genes (8):
- ROCK2 (Rho associated coiled-coil containing protein kinase 2)
- NFKB1 (nuclear factor kappa B subunit 1)
- RELA (RELA proto-oncogene, NF-kB subunit)
- ROCK1 (Rho associated coiled-coil containing protein kinase 1)
- SLC30A10 (solute carrier family 30 member 10)
- AGXT (alanine--glyoxylate aminotransferase)
- PRKCD (protein kinase C delta)
- SMAD3 (SMAD family member 3)

Link: http://amigo.geneontology.org/amigo/term/GO:1990776
